Organism: Schizosaccharomyces pombe
Source: Gene Ontology annotations
Aspect: biological process
Evidence codes: IBA biological aspect of ancestor; IEA electronic annotation; IMP mutant phenotype

Genes annotated directly (2):
- pld1 (phospholipase D Pld1): involved in, IBA
- plg7 (1-alkyl-2-acetylglycerophosphocholine esterase): involved in, IMP PMID:18489912

Genes annotated directly: involved in, IEA (6):
plb1 plb2 plb3 plb4 plb5 SPOM_SPBC1348.10C

Further genes annotated to more specific terms (4):
atg15, gde1, nte1, pgc1

GO term: phospholipid catabolic process
The chemical reactions and pathways resulting in the breakdown of phospholipids, any lipid containing phosphoric acid as a mono- or diester.
Identifier: GO:0009395
Synonyms: phospholipid breakdown; phospholipid catabolism; phospholipid degradation
Parent terms: is a phospholipid metabolic process; is a lipid catabolic process; is a organophosphate catabolic process
Child terms with annotated genes: glycerophospholipid catabolic process (10)
